GO term: regulation of extracellular exosome assembly
Species: Homo sapiens
Database: Gene Ontology annotations
Description: Any process that modulates the frequency, rate or extent of extracellular vesicular exosome assembly.
Identifier: GO:1903551
Synonyms: regulation of extracellular vesicular exosome assembly
Parent terms: is a regulation of organelle assembly
Regulates: regulates extracellular exosome assembly
Child terms with annotated genes: positive regulation of extracellular exosome assembly (4)
Aspect: biological process
Evidence codes: IMP mutant phenotype

Genes annotated directly (3):
- PDCD6IP (programmed cell death 6 interacting protein): involved in, IMP PMID:24105262
- STAM (signal transducing adaptor molecule): involved in, IMP PMID:24105262
- TSG101 (tumor susceptibility 101): involved in, IMP PMID:24105262

Further genes annotated to more specific terms (3):
- SDC1 (syndecan 1)
- SDC4 (syndecan 4)
- SDCBP (syndecan binding protein)
